Organism: Homo sapiens
Source: Gene Ontology annotations
Aspect: molecular function
Evidence codes: IBA biological aspect of ancestor; IDA direct assay; IEA electronic annotation; ISS sequence or structural similarity

Genes annotated directly (5):
- CYB561 (cytochrome b561): enables, IEA; ISS
- CYB561A3 (cytochrome b561 family member A3): enables, IEA; ISS; IBA
- CYB561D1 (cytochrome b561 family member D1): enables, IEA
- CYB561D2 (cytochrome b561 family member D2): enables, IEA; ISS
- CYBRD1 (cytochrome b reductase 1): enables, IDA PMID:17068337; IDA PMID:30272000; IEA; IBA

GO term: transmembrane ascorbate ferrireductase activity
Oxidation of Fe(3+) to Fe(2+) on the outer side of a membrane coupled to the reduction of L-ascorbate to monodehydro-L-ascorbate radical on the inner side of a membrane. Electrons get transferred across the membrane during the reaction.
Identifier: GO:0140571
Synonyms: ascorbate-cytochrome b5 reductase activity; L-ascorbate-cytochrome-b5 reductase activity; L-ascorbate:ferricytochrome-b5 oxidoreductase activity
Parent terms: is a oxidoreduction-driven active transmembrane transporter activity; is a oxidoreductase activity, acting on metal ions
